Organism: Homo sapiens
Source: DisGeNET, curated associations
Class: Pathologic Function

Associated genes (8):
- MMP9 (matrix metallopeptidase 9): score 0.50; CTD; 1 papers
- PLAU (plasminogen activator, urokinase): score 0.50; CTD; 1 papers
- S100B (S100 calcium binding protein B): score 0.50; CTD; 1 papers
- MYLK (myosin light chain kinase): score 0.30; CTD; 1 papers
- NOS2 (nitric oxide synthase 2): score 0.30; CTD; 1 papers
- TNF (tumor necrosis factor): score 0.30; CTD; 1 papers
- NTN1 (netrin 1): score 0.30; CTD; 1 papers
- MYL9 (myosin light chain 9): score 0.30; CTD; 1 papers

Disease: Brain Edema
UMLS: C1527311
